MMXD complex
Bos taurus, Gene Ontology annotations

A protein complex that contains the proteins MMS19, MIP18 and XPD, localizes to mitotic spindle during mitosis, and is required for proper chromosome segregation.

Identifier: GO:0071817
Synonyms: MMS19-MIP18-XPD complex
Parent terms: is a protein-containing complex; part of spindle
Aspect: cellular component
Evidence codes: IBA biological aspect of ancestor; IEA electronic annotation; ISS sequence or structural similarity

Genes annotated directly (4):
- MMS19 (MMS19 homolog, cytosolic iron-sulfur assembly component): part of, IBA; IEA
- ERCC2 (ERCC excision repair 2, TFIIH core complex helicase subunit): part of, ISS
- CIAO1 (cytosolic iron-sulfur assembly component 1): part of, ISS; IEA
- SLC25A5 (solute carrier family 25 member 5): part of, ISS
